Set: dl-Thioctic acid CTD 00006215
Species: Homo sapiens
Database: Enrichr library DSigDB
Set type: genes related to a drug: targets, kinase assay hits, perturbation signatures and literature links
Resource: http://tanlab.ucdenver.edu/DSigDB/DSigDBv1.0/

Genes (54):
APEX1, APOBEC3G, BAX, BAZ2B, BCL2, BLM, CACNA1B, CASP9, CCND1, CD36, CD86, CNTF, COPS5, CYP1A2, CYP2C19, CYP2C8, CYP2C9, CYP2D6, CYP3A4, DRD2, DUSP3, EHMT2, EIF4G1, GCLC, GCLM,
HMOX1, HSD17B10, INS, KAT2A, KEAP1, L3MBTL1, MBD2, MCL1, MSR1, MYC, NFE2L2, NFKB1, NQO1, POLB, POLK, POR, PPARGC1A, RECQL, SAE1, SLC2A1, SLC5A6, SNCA, STAT1, STAT3, TDP1,
TXNRD1, UBA2, UBE2I, UHRF1
